# Cerebellar Vermis Agenesis

Organism: Homo sapiens
Source: Enrichr library GeDiPNet 2023
Set type: genes associated with a disease
Resource: http://gedipnet.bicnirrh.res.in/

Genes (46):
AHI1 ALX4 ARL13B ARL3 ARMC9 B9D1 B9D2 C2CD3 CC2D2A CEP104 CEP120 CEP290 CEP41 CPLANE1 CSPP1 FAM149B1 HYLS1 IFT172 IFT38 INPP5E ITPR1 KATNIP KIAA0586 KIAA0753 KIF7
LPO LRRCC1 MEF2C MKS1 MVK OFD1 PDE6D PIBF1 POC1B RCOR1 RNU4ATAC RPGRIP1L TCTN1 TCTN2 TCTN3 TFAP2A TMEM138 TMEM216 TMEM231 TMEM237 TMEM67
